# il 3 signaling pathway

Organism: Homo sapiens
Source: Harmonizome dataset Biocarta Pathways
Set type: pathway
Association: protein-pathway associations from curated pathways
Measurement: association by literature curation

Interleukin-3 signaling plays important roles in the function of hematopoietic cells. (Pathway Ontology, PW_0000968)

Genes (12):
- CSF2RB (colony stimulating factor 2 receptor subunit beta)
- FOS (Fos proto-oncogene, AP-1 transcription factor subunit)
- GRB2 (growth factor receptor bound protein 2)
- HRAS (HRas proto-oncogene, GTPase)
- IL3 (interleukin 3)
- IL3RA (interleukin 3 receptor subunit alpha)
- JAK2 (Janus kinase 2)
- PTPN6 (protein tyrosine phosphatase non-receptor type 6)
- SHC1 (SHC adaptor protein 1)
- SOS1 (SOS Ras/Rac guanine nucleotide exchange factor 1)
- STAT5A (signal transducer and activator of transcription 5A)
- STAT5B (signal transducer and activator of transcription 5B)

Link: http://cgap.nci.nih.gov/Pathways/BioCarta/h_il3Pathway
